Gene list: Hypogonadism
Species: Homo sapiens
Database: Harmonizome dataset CTD Gene-Disease Associations
Description: A gonadal disease that is characterized by diminished functional activity of the gonads. (Human Disease Ontology, DOID_1924)
Link: http://ctdbase.org/detail.go?type=disease&acc=MESH:D007006
Set type: disease
Association: gene-disease associations by manual literature curation
Measurement: association by literature curation

Genes (48):
POLD1, LHB, CYP17A1, CYP19A1, LEP, TAC3, SLC29A3, GNRHR, GNRH1, TACR3, PRL, LEPR, FSHB, CGB3, HEPH, CYP11A1, TGFB1, TNFSF10, UCP3, SNAPC1, HOMER1, TMCC3, NOS2, ARRDC3, CSHL1,
EDNRB, POMC, GSK3B, AKT1, FBLIM1, PRKCD, CCK, COMT, PDK1, PRKAA1, CYTIP, AOC3, RAPH1, ENTPD1, HSD3B2, MAPK3, G6PD, EGR1, VIM, SLC38A4, IGF1, STAR, CASP3
